cullin-ring ubiquitin ligase complex
Homo sapiens, Harmonizome dataset COMPARTMENTS Curated Protein Localization Evidence Scores

Any ubiquitin ligase complex in which the catalytic core consists of a member of the cullin family and a RING domain protein; the core is associated with one or more additional proteins that confer substrate specificity. (Gene Ontology, GO_0031461)

Set type: cellular component
Association: protein-cellular component associations by integrating evidence from manual literature curation
Measurement: association by literature curation

Genes (97):
- KLHL20 (kelch like family member 20)
- UBE2S (ubiquitin conjugating enzyme E2 S)
- TNFAIP1 (TNF alpha induced protein 1)
- FBXO4 (F-box protein 4)
- FBXO6 (F-box protein 6)
- FBXO9 (F-box protein 9)
- GAN (gigaxonin)
- CRBN (cereblon)
- DDB1 (damage specific DNA binding protein 1)
- SPOPL (speckle type BTB/POZ protein like)
- UBE2C (ubiquitin conjugating enzyme E2 C)
- FBXW7 (F-box and WD repeat domain containing 7)
- KLHL22 (kelch like family member 22)
- CDC23 (cell division cycle 23)
- ENC1 (ectodermal-neural cortex 1)
- CAND1 (cullin associated and neddylation dissociated 1)
- FBXL15 (F-box and leucine rich repeat protein 15)
- ANAPC13 (anaphase promoting complex subunit 13)
- RNF7 (ring finger protein 7)
- FBXW8 (F-box and WD repeat domain containing 8)
- FBXW5 (F-box and WD repeat domain containing 5)
- KEAP1 (kelch like ECH associated protein 1)
- CUL4A (cullin 4A)
- CUL4B (cullin 4B)
- FBXW11 (F-box and WD repeat domain containing 11)
- ELOB (elongin B)
- FBXO27 (F-box protein 27)
- ANAPC15 (anaphase promoting complex subunit 15)
- ANAPC16 (anaphase promoting complex subunit 16)
- ANAPC11 (anaphase promoting complex subunit 11)
- ANAPC10 (anaphase promoting complex subunit 10)
- ASB4 (ankyrin repeat and SOCS box containing 4)
- USP47 (ubiquitin specific peptidase 47)
- BTRC (beta-transducin repeat containing E3 ubiquitin protein ligase)
- CUL3 (cullin 3)
- DTL (denticleless E3 ubiquitin protein ligase adapter)
- ZER1 (zyg-11 related cell cycle regulator)
- CDC16 (cell division cycle 16)
- FBXO44 (F-box protein 44)
- CUL9 (cullin 9)
- CUL5 (cullin 5)
- CUL7 (cullin 7)
- CUL1 (cullin 1)
- CUL2 (cullin 2)
- COMMD1 (copper metabolism domain containing 1)
- KLHL21 (kelch like family member 21)
- FBXL19 (F-box and leucine rich repeat protein 19)
- DCAF7 (DDB1 and CUL4 associated factor 7)
- DCAF6 (DDB1 and CUL4 associated factor 6)
- DCAF5 (DDB1 and CUL4 associated factor 5)
- DCAF8 (DDB1 and CUL4 associated factor 8)
- KLHL42 (kelch like family member 42)
- KLHL41 (kelch like family member 41)
- SPOP (speckle type BTB/POZ protein)
- KLHL7 (kelch like family member 7)
- DCAF4 (DDB1 and CUL4 associated factor 4)
- ERCC8 (ERCC excision repair 8, CSA ubiquitin ligase complex subunit)
- TRPC4AP (transient receptor potential cation channel subfamily C member 4 associated protein)
- FBXO17 (F-box protein 17)
- KLHL12 (kelch like family member 12)
- KLHL13 (kelch like family member 13)
- KCTD13 (potassium channel tetramerization domain containing 13)
- ANAPC1 (anaphase promoting complex subunit 1)
- ANAPC2 (anaphase promoting complex subunit 2)
- ANAPC5 (anaphase promoting complex subunit 5)
- ANAPC4 (anaphase promoting complex subunit 4)
- ANAPC7 (anaphase promoting complex subunit 7)
- KLHL3 (kelch like family member 3)
- KLHL8 (kelch like family member 8)
- KLHL9 (kelch like family member 9)
- CDC26 (cell division cycle 26)
- RBX1 (ring-box 1)
- DCAF13 (DDB1 and CUL4 associated factor 13)
- DCAF12 (DDB1 and CUL4 associated factor 12)
- DCAF11 (DDB1 and CUL4 associated factor 11)
- DCAF10 (DDB1 and CUL4 associated factor 10)
- DCAF17 (DDB1 and CUL4 associated factor 17)
- DCAF16 (DDB1 and CUL4 associated factor 16)
- CDC27 (cell division cycle 27)
- CCNF (cyclin F)
- KLHL25 (kelch like family member 25)
- SKP1 (S-phase kinase associated protein 1)
- SKP2 (S-phase kinase associated protein 2)
- FBXO31 (F-box protein 31)
- FBXL5 (F-box and leucine rich repeat protein 5)
- FBXL3 (F-box and leucine rich repeat protein 3)
- FBXL7 (F-box and leucine rich repeat protein 7)
- DDB2 (damage specific DNA binding protein 2)
- KCTD10 (potassium channel tetramerization domain containing 10)
- FBXO25 (F-box protein 25)
- FBXO2 (F-box protein 2)
- KLHL2 (kelch like family member 2)
- GLMN (glomulin)
- BUB1B (BUB1 mitotic checkpoint serine/threonine kinase B)
- CACUL1 (CDK2 associated cullin domain 1)
- ASB2 (ankyrin repeat and SOCS box containing 2)
- FBXO15 (F-box protein 15)
